GO term: mitochondrial membrane fission
Species: Danio rerio
Database: Gene Ontology annotations
Description: A process that is carried out at the cellular level which results in the separation of a single continuous mitochondrial membrane into two membranes and contributes to mitochondrial fission.
Identifier: GO:0090149
Synonyms: membrane fission involved in mitochondrial fission; mitochondrial membrane scission
Parent terms: is a membrane fission; part of mitochondrial fission
Aspect: biological process
Evidence codes: IEA electronic annotation

Genes annotated directly (1):
- slc25a46 (solute carrier family 25 member 46): involved in, IEA
